Organism: Homo sapiens
Source: Rat Genome Database disease ontology annotations
Evidence codes: ISO sequence orthology

Genes annotated directly (3):
- ACE (angiotensin I converting enzyme): treatment, ISO PMID:8995730
- CD247 (CD247 molecule): ameliorates, ISO PMID:36548630
- SERPINE1 (serpin family E member 1): treatment, ISO PMID:8995730

Disease: Radiation Nephropathy
A kidney disease caused by iatrogenic or experimental insult of ionizing radiation to one or both kidneys.
Identifier: DOID:9003379
Parent terms: is a kidney disease; is a Radiation Injuries
